Organism: Nakaseomyces glabratus CBS 138
Source: Gene Ontology annotations
Aspect: molecular function
Evidence codes: IEA electronic annotation; IGI genetic interaction; ISA sequence alignment

Genes annotated directly (2):
- SSK2: enables, IEA
- STE20: enables, IGI with SGD:S000000999 PMID:15164359; ISA PMID:15164359

GO term: MAP kinase kinase kinase kinase activity
Catalysis of the phosphorylation of serine and threonine residues in a mitogen-activated protein kinase kinase kinase (MAPKKK), resulting in activation of MAPKKK. MAPKKK signaling pathways relay, amplify and integrate signals from the plasma membrane to the nucleus in response to a diverse range of extracellular stimuli.
Identifier: GO:0008349
Synonyms: MAP4K activity; MAPKKKK
Parent terms: is a protein serine/threonine kinase activity
